MP:0005070 impaired natural killer cell mediated cytotoxicity
Mus musculus, Enrichr library MGI Mammalian Phenotype 2017

Set type: genes associated with a phenotype

Genes (45):
Tnfsf10, Il18, Il18r1, Tyrobp, Il15ra, HLA-G, Ifnar1, Lcp2, Cd226, Tbx21, Nfil3, Il12b, Plcg2, Cebpg, Fcgr2b, Stat1, Il21r, Ticam1, Dtnbp1, Stat5a, Elf4, Tlr9, Foxq1, Fcer1g, Il2,
Ets1, Inpp5d, Gzmb, Vav1, Map3k8, Itgal, Prdx1, Stat5b, Cd244a, Irf1, Cd44, Rag1, Stx11, Lyst, Lrba, Rab27a, Ifnar2, Ifng, Prkdc, Il15
